PMP22 (Homo sapiens): relations recorded in curated interaction databases

PMP22 interacts with AMFR (BioGRID) [PMID 25385046]; APOL3 (IntAct/BioGRID) [PMID 32296183]; AQP2 (IntAct) [PMID 32296183]; ARL13B (IntAct/BioGRID) [PMID 32296183]; ASGR2 (IntAct/BioGRID) [PMID 32296183]; ATP6AP2 (IntAct/BioGRID) [PMID 32296183]; C16orf54 (IntAct/BioGRID) [PMID 32296183]; CANX (BioGRID/HPRD) [PMID 12119418, 25385046]; CD3G (IntAct/BioGRID) [PMID 32296183]; CD53 (IntAct/BioGRID) [PMID 32296183]; CD69 (IntAct/BioGRID) [PMID 32296183]; CEACAM3 (IntAct/BioGRID) [PMID 32296183]; CLDN18 (IntAct/BioGRID) [PMID 32296183]; CLDN5 (IntAct/BioGRID) [PMID 32296183]; CLDN6 (IntAct/BioGRID) [PMID 32296183]; CLEC12B (IntAct/BioGRID) [PMID 32296183]; CLEC14A (IntAct/BioGRID) [PMID 32296183]; CREB3 (IntAct/BioGRID) [PMID 25910212]; CREB3L1 (IntAct/BioGRID) [PMID 32296183]; DDX39A (BioGRID) [PMID 32393512]; DDX52 (IntAct/BioGRID) [PMID 21988832]; EBP (IntAct/BioGRID) [PMID 32296183]; EDA (IntAct/BioGRID) [PMID 32296183]; ELAVL1 (BioGRID) [PMID 19322201]; EMP1 (IntAct/BioGRID) [PMID 32296183].
PMP22 interacts with ERGIC3 (IntAct/BioGRID) [PMID 32296183]; ERVFRD-1 (IntAct) [PMID 32296183]; FAM209A (IntAct/BioGRID) [PMID 32296183]; FCGRT (IntAct/BioGRID) [PMID 32296183]; FFAR2 (IntAct/BioGRID) [PMID 32296183]; GJA8 (IntAct/BioGRID) [PMID 32296183]; GPR42 (IntAct/BioGRID) [PMID 32296183]; GPR61 (IntAct/BioGRID) [PMID 32296183]; GPRC5D (IntAct/BioGRID) [PMID 32296183]; IFNGR2 (IntAct/BioGRID) [PMID 32296183]; JPH3 (IntAct) [PMID 32814053]; KCNJ6 (IntAct/BioGRID) [PMID 32296183]; KCNN4 (IntAct/BioGRID) [PMID 32296183]; KLRC1 (IntAct/BioGRID) [PMID 25416956, 32296183]; LMNA (BioGRID) [PMID 24623722]; MPZ (BioGRID/HPRD) [PMID 10212299]; MS4A7 (IntAct/BioGRID) [PMID 32296183]; OPRM1 (IntAct/BioGRID) [PMID 32296183]; PDZK1IP1 (IntAct/BioGRID) [PMID 32296183]; PEX19 (BioGRID/HPRD) [PMID 10704444, 14709540]; PGRMC2 (IntAct/BioGRID) [PMID 32296183]; REEP4 (IntAct/BioGRID) [PMID 32296183]; RER1 (BioGRID) [PMID 25385046]; SCN3B (IntAct/BioGRID) [PMID 32296183]; SDC4 (IntAct/BioGRID) [PMID 32296183].
PMP22 interacts with SGCB (IntAct) [PMID 32296183]; SHISAL1 (IntAct/BioGRID) [PMID 32296183]; SLC18A1 (IntAct/BioGRID) [PMID 32296183]; SLC38A1 (IntAct/BioGRID) [PMID 32296183]; SMIM3 (IntAct/BioGRID) [PMID 25416956, 25910212, 32296183]; SPACA1 (IntAct/BioGRID) [PMID 32296183]; STOM (IntAct/BioGRID) [PMID 32296183]; SYT2 (IntAct/BioGRID) [PMID 32296183]; SYVN1 (BioGRID) [PMID 25385046]; TLCD4 (IntAct/BioGRID) [PMID 32296183]; TM4SF18 (IntAct/BioGRID) [PMID 32296183]; TM4SF19 (IntAct/BioGRID) [PMID 32296183]; TMEM139 (IntAct/BioGRID) [PMID 32296183]; TMEM14B (IntAct/BioGRID) [PMID 32296183]; TMEM30B (IntAct/BioGRID) [PMID 32296183]; TMEM31 (BioGRID) [PMID 32296183]; TMEM80 (IntAct) [PMID 32296183]; TMX1 (IntAct/BioGRID) [PMID 32296183]; TSPAN12 (IntAct/BioGRID) [PMID 32296183].